Transcription factor: ZNF141 (zinc finger protein 141)
Species: Homo sapiens
Database: ChEA3 tissue library, osteoblast
Content: genes co-expressed with the factor in samples of this tissue

Co-expressed genes (300):
SHOC1, IL7, OMG, AP000769.1, KIAA0825, RP11-453N18.1, RP11-170N16.2, ANKRD36C, AC000367.1, NIP7P3, HLA-DPB2, CCDC171, RSU1P3, EVI2A, RPS3AP42, AP000857.2, ZBTB20, OR3D1P, H2AC21, RPS26P5, AC083875.2, CTB-20D2.1, TRAPPC2P2, RP11-21M7.2, RP11-81B10.2,
TMEM14EP, NFU1P2, MAPK9, SMG1P3, ZNF442, H1-5, EIF4E2P1, AL358113.1, H2AC4, AC093084.1, SLC25A47P1, H2BC13, TAS2R30, DNAH7, KCNJ13, CHCHD4P5, SLCO4C1, MTRNR2L10, RP11-277I20.2, PRDM5, RIMBP3C, RP11-673D15.7, RP11-393I2.2, RP1-27C22.1, POU5F2,
CTD-2008O4.1, AC004945.1, HSBP1P1, RP11-176H8.1, H4C4, AC005086.3, DYNC2H1, PLCG2, MARK2P8, GPR137C, RP11-430H12.2, H2BC10, PHB1P2, RP11-3K24.3, H2AC17, RP11-768G7.1, VNN3P, STON2, RP11-484L7.2, H2BC3, MKRN5P, RAB37, RP1-34B20.21, PRR13P1, RP4-777G9.1,
ELOBP4, RP11-5N19.3, DIP2C-AS1, ANAPC10P1, H2AC14, ANKAR, RP11-19G24.2, TNPO1P1, TIGD1, LHFPL5, HLA-Z, H4C6, FAM133CP, MTRNR2L13, H1-4, RP11-144O23.22, RALGAPA1P1, RP11-410C4.2, VPS13C, RP11-157K17.5, SNRPGP18, AC069063.2, RPL21P23, MTRNR2L12, RP11-124L9.1,
CTB-159G17.4, PPEF2, RP11-454F8.2, USH2A, GCSAML, H2AC12, H4C3, HSPD1P11, MTRNR2L1, FMO3, RPS16P5, RP11-475D10.5, SMG1P1, OR12D3, APOBEC4, AC016549.1, RP11-272L13.4, RP11-180I4.1, GGNBP1, CTC-527H23.1, RP11-162A12.3, RP11-320P11.1, ZNF460, H4C5, H2AC13,
RPL36AP48, KLHL24, RP11-2J18.1, B3GAT1, GNG10P1, BICC1, H4C16, UHRF2P1, PLLP, KCND2, RP11-211A18.1, APLF, KANSL1L, TAS2R64P, RP11-532F6.2, SNX2P2, RTL1, TAS2R9, ICA1L, RP11-613M10.8, AP3B2, CEP162, DDX3P2, TCP11L2, RP1-102G20.4,
HIPK3, RP11-767L7.2, KATNBL1P2, PRDX2P3, TBL1XR1, ILF2P1, SLC1A6, RP11-795J1.2, GDAP2, RP11-288K12.1, BMS1P22, BLID, RP11-201O14.1, H3C3, RPL18P10, ZNF415P1, SPATA31G1, RP11-420B22.2, ANKRD30BL, RP11-226E21.4, ATP8A2P2, MTRNR2L8, PHF3, CEP295NL, ADGB,
ANKRD44, ZNF490, RP11-603K19.1, GPR22, ZNF557, RP11-182I10.2, COX6CP14, DELEC1, OR7E2P, H4C2, ANKRD36, H2BC4, RNF169, GPR18, AC096921.2, RP1-37M3.8, CCDC7, AC092881.1, H2AC15, RP11-193I22.2, PPP1R17, DSE, DUTP7, POU5F1P5, TRIM17,
USP3, CTD-2375G15.1, ZNF121, RP11-317B17.4, CTA-298G8.2, H3C11, AP004290.1, ZNF451, MTCYBP32, RP5-916O11.3, C6orf163, RP11-43D4.2, ATL3, OR7E13P, TATDN1P1, B3GALNT1P1, DYNAP, PCDHGB8P, NBAS, HNRNPA1P29, EYA1, RP11-666A8.11, LRRTM2, H2AC20, TRAPPC3L,
KRT18P12, RPSAP57, ANGPTL3, NOTCH2NLA, AC004076.9, AC007327.6, AP004289.1, RP11-613H2.1, TNRC6B, H3C2, HNRNPA1P68, H4C11, AC013286.1, CSPG4P11, DSEL, ZBED6, DDX18P5, IRAK1BP1, DAOA, RP11-8L18.3, H2BC15, PSMD10P1, EML6, PSAPL1, AP000925.2,
LONRF2P1, FAM204CP, ZNF717, ANKRD36B, ACSM5, RP11-1J11.1, ETF1P2, H3C10, HECA, FNIP1, RAB5CP1, OFD1P17, UBE2FP2, LRBA, PCDHGB9P, RLIMP1, AC019070.1, PNPT1P1, NXNL2, RP11-631M6.3, BRWD1, ZNF805, TRPS1, RP11-384L8.2, RP13-461N9.2,
MRPL37P1, ZNF652, AC006355.3, BMP2KL, TTC34, TULP4, RP11-424M22.1, KLHL11, RP11-673D15.8, RP11-9J18.1, CTD-2278B20.1, SNRPCP17, RPL3P6, ZNF484, PCCA, SUMO2P14, HMGB1P23, RP4-728D4.3, LRIG2, H2AC7, TAS2R13, PIAS2, RPS4XP5, AC003989.3, ATM
